# regulation of myeloid leukocyte mediated immunity

Organism: Homo sapiens
Source: Harmonizome dataset GO Biological Process Annotations 2025
Set type: biological process
Association: gene-biological process associations from curated gene annotations
Measurement: association by literature curation

Any process that modulates the frequency, rate, or extent of myeloid leukocyte mediated immunity. (Gene Ontology, GO_0002886)

Genes (9):
- ADGRE2 (adhesion G protein-coupled receptor E2)
- DNASE1 (deoxyribonuclease 1)
- DNASE1L3 (deoxyribonuclease 1L3)
- FERRY3 (FERRY endosomal RAB5 effector complex subunit 3)
- FES (FES proto-oncogene, tyrosine kinase)
- LYN (LYN proto-oncogene, Src family tyrosine kinase)
- STXBP2 (syntaxin binding protein 2)
- SYK (spleen associated tyrosine kinase)
- UNC13D (unc-13 homolog D)

Link: http://amigo.geneontology.org/amigo/term/GO:0002886
